MP:0010956 abnormal mitochondrial ATP synthesis coupled electron transport
Mus musculus, Enrichr library MGI Mammalian Phenotype 2017

Set type: genes associated with a phenotype

Genes (28):
- Ndufs4 (NADH:ubiquinone oxidoreductase core subunit S4)
- Hspd1 (heat shock protein 1 (chaperonin))
- Zfp106 (zinc finger protein 106)
- Tspo (translocator protein)
- Gamt (guanidinoacetate methyltransferase)
- Cdk5rap1 (CDK5 regulatory subunit associated protein 1)
- Afg3l2 (AFG3-like AAA ATPase 2)
- Cox17 (cytochrome c oxidase assembly protein 17, copper chaperone)
- Pink1 (PTEN induced putative kinase 1)
- Mrps34 (mitochondrial ribosomal protein S34)
- Noa1 (nitric oxide associated 1)
- Mtfr1 (mitochondrial fission regulator 1)
- Thra (thyroid hormone receptor alpha)
- Ucp3 (uncoupling protein 3 (mitochondrial, proton carrier))
- Tgm2 (transglutaminase 2, C polypeptide)
- Lclat1 (lysocardiolipin acyltransferase 1)
- Kcna1 (potassium voltage-gated channel, shaker-related subfamily, member 1)
- Tk2 (thymidine kinase 2, mitochondrial)
- Dnajc15 (DnaJ heat shock protein family (Hsp40) member C15)
- Pon3 (paraoxonase 3)
- Sco2 (SCO2 cytochrome c oxidase assembly protein)
- Polg (polymerase (DNA directed), gamma)
- Lmna (lamin A)
- Cisd1 (CDGSH iron sulfur domain 1)
- Dnm1l (dynamin 1-like)
- Ptcd2 (pentatricopeptide repeat domain 2)
- mt-Nd6 (NADH dehydrogenase 6, mitochondrial)
- mt-Co1 (cytochrome c oxidase I, mitochondrial)
